Organism: Drosophila melanogaster
Source: Alliance of Genome Resources disease annotations
Evidence codes: IEA electronic annotation

Associated genes (1):
- Dop2R (Dopamine 2-like receptor): implicated via orthology, IEA based on DRD3 (Hsa)

Disease: essential tremor 1
An essential tremor that has material basis in heterozygous mutation in the DRD3 gene on chromosome 3q13.31.
Identifier: DOID:0111428
Synonyms: ETM1; familial essential tremor 1; FET1; Hereditary Essential Tremor, 1
Parent terms: is a autosomal dominant disease; is a essential tremor
